Organism: Homo sapiens
Source: Harmonizome dataset GO Cellular Component Annotations 2023
Set type: cellular component
Association: gene-cellular component associations from curated gene annotations
Measurement: association by literature curation

Genes (1):
- DYNLL2 (dynein light chain LC8-type 2)

Gene set: myosin V complex
A myosin complex containing a dimer of class V myosin heavy chains and associated light chains; involved in intracellular transport. Myosin V is a dimeric molecule consisting of conserved motor domains followed by 6 IQ motifs which bind specific light chains and calmodulin. The tail domain is important for cellular localization and cargo binding and can be divided into an alpha-helical coiled coil region and a C-terminal globular region. (Gene Ontology, GO_0031475)
Link: http://amigo.geneontology.org/amigo/term/GO:0031475
